Organism: Mus musculus
Source: MSigDB 2026.2.Mm, GO biological process

Members (18):
Hmgb3, Hnrnpa2b1, Ercc3, Top2b, Top3b, Hmgb2, Top1, Top1mt, Blm, Mterf1a, Top3a, Wrn, Top2a, Hhex, Mterf1b, Hmgb1, Tdrd3, Abl1

Gene list: GOBP_DNA_CONFORMATION_CHANGE
DNA conformation change
Exact source: GO:0071103
